tectum
Mus musculus, Alliance of Genome Resources curated wild-type expression

Identifier: EMAPA:19051
Parent terms: part of midbrain roof plate
Child terms with annotated genes: subcommissural organ (19); corpora quadrigemina (1677)
Aspect: anatomical structure
Further genes annotated only to more specific terms: 1638

Genes expressed here (90):
- Adcy5 (adenylate cyclase 5): (TS22, RNA in situ) PMID:16615126
- Adcy6 (adenylate cyclase 6): (TS22, RNA in situ) PMID:16615126
- Adcy8 (adenylate cyclase 8): (TS28, RNA in situ) PMID:15844169
- Ahi1 (Abelson helper integration site 1): (TS22, immunohistochemistry) PMID:18785627; (TS24, immunohistochemistry) PMID:18785627; 2 more
- Aldh1a2 (aldehyde dehydrogenase family 1, subfamily A2): (TS24, RNA in situ) PMID:20081195; (TS23, RNA in situ) PMID:20081195
- Aldh1l1 (aldehyde dehydrogenase 1 family, member L1): (TS22, immunohistochemistry) PMID:17111379
- Arnt (aryl hydrocarbon receptor nuclear translocator): (TS25, RNA in situ) PMID:12502753; (TS23, RNA in situ) PMID:12502753
- Arnt2 (aryl hydrocarbon receptor nuclear translocator 2): (TS27, RNA in situ) PMID:12502753; (TS23, RNA in situ) PMID:12502753; 1 more
- C030029H13Rik (Riken cDNA C030029H13 gene): (TS28, RNA in situ) PMID:16901643
- Calb1 (calbindin 1): (TS26, immunohistochemistry) PMID:9831645
- Cdh8 (cadherin 8): (TS22, RNA in situ) PMID:9022055
- Celsr3 (cadherin, EGF LAG seven-pass G-type receptor 3): (TS25, RNA in situ) PMID:16487141
- Clstn1 (calsyntenin 1): (TS26, RNA in situ) PMID:11161476
- Cntnap5b (contactin associated protein-like 5B): (TS23, RNA in situ) PMID:18949514
- Cpne5 (copine V): (TS22, immunohistochemistry) PMID:18614158
- Cyp17a1 (cytochrome P450, family 17, subfamily a, polypeptide 1): (TS26, immunohistochemistry) PMID:7588260
- Cyp26b1 (cytochrome P450, family 26, subfamily b, polypeptide 1): (TS22, RNA in situ) PMID:11744378
- Ddi1 (DNA-damage inducible 1): (TS22, RNA in situ) PMID:29788202
- Dmrtb1 (DMRT-like family B with proline-rich C-terminal, 1): (TS26, RNA in situ) PMID:41630050
- Dscam (DS cell adhesion molecule): (TS22, RNA in situ) PMID:12051741
- Dscaml1 (DS cell adhesion molecule like 1): (TS22, RNA in situ) PMID:12051741
- Dvl1 (dishevelled segment polarity protein 1): (TS25, RNA in situ) PMID:16487141
- Dvl2 (dishevelled segment polarity protein 2): (TS25, RNA in situ) PMID:16487141
- Dvl3 (dishevelled segment polarity protein 3): (TS25, RNA in situ) PMID:16487141
- Eed (embryonic ectoderm development): (TS22, RNA in situ) PMID:19535498
- Emx2 (empty spiracles homeobox 2): (TS26, immunohistochemistry) PMID:9831645
- En1 (engrailed 1): (TS22, RNA in situ) PMID:9405645; (TS25, RNA in situ) PMID:20181585
- En2 (engrailed 2): (TS27, RNA in situ) PMID:2454212; (TS23, RNA in situ) PMID:2454212; 1 more
- Epha5 (Eph receptor A5): (TS23, knock-in reporter) PMID:19326470; (TS22, RNA in situ) PMID:9221918; 3 more
- Epha7 (Eph receptor A7): (TS27, RNA in situ) PMID:8541219; (TS22, immunohistochemistry) PMID:10640695; 2 more
- Ezh2 (enhancer of zeste 2 polycomb repressive complex 2 subunit): (TS22, RNA in situ) PMID:19535498
- Farp2 (FERM, RhoGEF and pleckstrin domain protein 2): (TS24, RNA in situ) PMID:12935915; (TS22, RNA in situ) PMID:12935915
- Fktn (fukutin): (TS23, RNA in situ) PMID:12408965; (TS27, RNA in situ) PMID:12408965
- Fzd10 (frizzled class receptor 10): (TS24, RNA in situ) PMID:19056517
- Fzd3 (frizzled class receptor 3): (TS25, RNA in situ) PMID:16487141
- Gli1 (GLI-Kruppel family member GLI1): (TS25, RNA in situ) PMID:11748155; (TS23, RNA in situ) PMID:11748155
- Gli2 (GLI-Kruppel family member GLI2): (TS25, RNA in situ) PMID:11748155; (TS23, RNA in situ) PMID:11748155
- Gli3 (GLI-Kruppel family member GLI3): (TS25, RNA in situ) PMID:11748155; (TS23, RNA in situ) PMID:11748155
- Gnrh1 (gonadotropin releasing hormone 1): (TS23, immunohistochemistry) PMID:8745266; (TS23, immunohistochemistry) PMID:10803593; 3 more
- Gpr85 (G protein-coupled receptor 85): (TS26, RNA in situ) PMID:15018813
- Gpx4 (glutathione peroxidase 4): (TS23, RNA in situ) PMID:16458079
- Hes3 (hes family bHLH transcription factor 3): (TS22, RNA in situ) PMID:9152013; (TS24, RNA in situ) PMID:9152013
- Igfbpl1 (insulin-like growth factor binding protein-like 1): (TS24, RNA in situ) PMID:17175204
- Inpp5f (inositol polyphosphate-5-phosphatase F): (TS22, RNA in situ) PMID:15964807
- Lsamp (limbic system-associated membrane protein): (TS28, RNA in situ) PMID:9221918
- Mab21l1 (mab-21-like 1): (TS22, RNA in situ) PMID:10556287
- Mab21l2 (mab-21-like 2): (TS22, RNA in situ) PMID:10556287
- Meis2 (Meis homeobox 2): (TS22, RNA in situ) PMID:9337138
- Mid1 (midline 1): (TS22, RNA in situ) PMID:20181585
- Ms4a3 (membrane-spanning 4-domains, subfamily A, member 3): (TS24, immunohistochemistry) PMID:15704002
- Nos1 (nitric oxide synthase 1, neuronal): (TS23, immunohistochemistry) PMID:22262671
- Nr2f1 (nuclear receptor subfamily 2, group F, member 1): (TS26, RNA in situ) PMID:8183930; (TS22, RNA in situ) PMID:8183930
- Nr2f2 (nuclear receptor subfamily 2, group F, member 2): (TS26, RNA in situ) PMID:8183930
- Nrxn1 (neurexin I): (TS23, RNA in situ) PMID:7722633
- Nrxn2 (neurexin II): (TS23, RNA in situ) PMID:7722633
- Ogdh (oxoglutarate (alpha-ketoglutarate) dehydrogenase (lipoamide)): (TS28, RNA in situ) PMID:16901643
- Otx2 (orthodenticle homeobox 2): (TS22, immunohistochemistry) PMID:8887325; (TS22, RNA in situ) PMID:10354469; 2 more
- Pbx3 (pre B cell leukemia homeobox 3): (TS24, RNA in situ) PMID:16434237
- Pitrm1 (pitrilysin metallepetidase 1): (TS22, RNA in situ) PMID:19877269
- Plagl1 (pleiomorphic adenoma gene-like 1): (TS22, RNA in situ) PMID:19535498
- Pou4f1 (POU domain, class 4, transcription factor 1): (TS28, immunohistochemistry) PMID:10414983; (TS24, knock-in reporter) PMID:18280463; 2 more
- Prickle1 (prickle planar cell polarity protein 1): (TS25, RNA in situ) PMID:16487141
- Prickle2 (prickle planar cell polarity protein 2): (TS25, RNA in situ) PMID:16487141
- Prox1 (prospero homeobox 1): (TS26, immunohistochemistry) PMID:17117441; (TS24, immunohistochemistry) PMID:17117441; 4 more
- Prune1 (prune exopolyphosphatase): (TS27, RNA in situ) PMID:17033939
- Reln (reelin): (TS28, RNA in situ) PMID:9182958; (TS22, RNA in situ) PMID:9182958; 3 more
- Rfx4 (regulatory factor X, 4 (influences HLA class II expression)): (TS22, RNA in situ) PMID:12925582; (TS24, RNA in situ) PMID:12925582
- Rgma (repulsive guidance molecule family member A): (TS26, RNA in situ) PMID:14678836; (TS22, RNA in situ) PMID:15053976
- Rgmb (repulsive guidance molecule family member B): (TS26, RNA in situ) PMID:14678836; (TS22, RNA in situ) PMID:15053976
- Sema4c (sema domain, immunoglobulin domain (Ig), transmembrane domain (TM) and short cytoplasmic domain, (semaphorin) 4C): (TS27, RNA in situ) PMID:7656991; (TS24, RNA in situ) PMID:7656991
- Shh (sonic hedgehog signaling molecule): (TS27, RNA in situ) PMID:11748155; (TS28, RNA in situ) PMID:11748155
- Six3 (sine oculis-related homeobox 3): (TS26, RNA in situ) PMID:17084678; (TS22, RNA in situ) PMID:17084678
- Six3os1 (SIX homeobox 3, opposite strand 1): (TS26, RNA in situ) PMID:17084678; (TS22, RNA in situ) PMID:17084678
- Srgap1 (SLIT-ROBO Rho GTPase activating protein 1): (TS27, RNA in situ) PMID:19137586
- Srgap2 (SLIT-ROBO Rho GTPase activating protein 2): (TS27, RNA in situ) PMID:19137586
- Srgap3 (SLIT-ROBO Rho GTPase activating protein 3): (TS24, RNA in situ) PMID:19137586
- Srrm3 (serine/arginine repetitive matrix 3): (TS27, knock-in reporter) PMID:30995482
- Suz12 (SUZ12 polycomb repressive complex 2 subunit): (TS26, knock-in reporter) PMID:19535498; (TS22, RNA in situ) PMID:19535498
- Tal1 (T cell acute lymphocytic leukemia 1): (TS22, RNA in situ) PMID:9931488; (TS28, knock-in reporter) PMID:10572089
- Tcf12 (transcription factor 12): (TS22, RNA in situ) PMID:10548422
- Tmod2 (tropomodulin 2): (TS28, knock-in reporter) PMID:12799133
- Trim9 (tripartite motif-containing 9): (TS23, RNA in situ) PMID:11960705; (TS22, RNA in situ) PMID:11960705
- Ube3b (ubiquitin protein ligase E3B): (TS22, RNA in situ) PMID:23200864
- Uchl1 (ubiquitin carboxy-terminal hydrolase L1): (TS27, RNA in situ) PMID:7600671
- Vangl1 (VANGL planar cell polarity 1): (TS25, RNA in situ) PMID:16487141
- Vangl2 (VANGL planar cell polarity 2): (TS25, RNA in situ) PMID:16487141
- Wnt3 (WNT family member 3): (TS23, RNA in situ) PMID:1363370
- Wwox (WW domain-containing oxidoreductase): (TS27, immunohistochemistry) PMID:15026124; (TS28, immunohistochemistry) PMID:15026124
- Zbtb18 (zinc finger and BTB domain containing 18): (TS23, RNA in situ) PMID:17447250
- Zfpm2 (zinc finger protein, multitype 2): (TS23, RNA in situ) PMID:10330188
